Organism: Homo sapiens
Source: miEAA, NPInter mature

microRNAs (5):
- hsa-miR-18a-3p
- hsa-miR-376c-3p
- hsa-miR-532-3p
- hsa-miR-670-5p
- hsa-miR-7-2-3p

microRNA set: SMC5-AS1
